# PBX2 (PBX homeobox 2)

Organism: Homo sapiens
Source: TFLink, small- and large-scale evidence

Targets (3341):
APOA2, VBP1, TMTC4, MAP3K9, CEP350, KANSL1, PIGN, ZDHHC24, CDK16, ZNF8, ANKRD54, CCL24, COPS3, RPS29, LTAP1, TBCD, FAXDC2, TMEM242, NARF, LYN, LTBP2, ELF2, FMO3, QTMAN, SLC9A1,
SLFN5, CDR2, INPP5A, CCDC85C, MMS19, DUSP22, ING3, CTDSPL2, ANO10, CERT1, SPX, FKBP6, RAB39A, RNH1, ETV1, PRR13, ZNF564, CTNNA3, SUFU, RRAS2, PRKCB, RPS6, TMEM102, NAP1L6P, BAZ2A,
SMARCD2, CDC37, GRK6, TDRKH, PDE4A, ADAM9, RHPN1, NUP43, UBE2B, ABRAXAS1, ZNF774, CHRNB1, SLC46A3, ABT1, ZNF711, CEP89, CYTH2, EGLN3, GNG4, KLHL23, ARRDC3, SLC41A1, GUK1, WDR59, PHF19,
USP35, PIR, METTL14, PMF1, SLC34A3, CDK7, EME1, TACR2, ZNF3, SUZ12, MAPK9, S100A6, WASF1, ZNF732, PPP2R2A, TCEANC, FHL2, EIF2A, BPTF, MTPAP, GLRX5, STON2, BLCAP, AKR1D1, UBP1,
AKTIP, ANKHD1, CBR4, POLR2H, PAIP2B, SLC6A12, RBM27, AMIGO2, H2AJ, AKR1E2, SESN2, HIP1, BNIP3L, PRCC, PRRT1, STX7, SHPK, CDK2AP2, OARD1, CHPF, TECPR1, ETF1, ANKRD36B, POR, CRYZL1,
HACD2, GSE1, LAMB1, STARD3NL, ZNF691, CREG1, ARMH4, ZSWIM3, ZBTB17, ARID3B, SEPTIN9, HCCS, KHSRP, HSPB6, SPATS2L, SNAPC2, MAGIX, SLC49A3, BBIP1, ZNF763, KAT6B, ACAP2, CCDC61, TIMM8B, RFT1,
DPY19L3, CCDC51, C3orf18, RBBP4, ORAI3, UBQLN1, ADGRG1, EFHC2, FH, ABHD2, ZDHHC4, USP38, JAKMIP1, PSMB3, NMNAT2, PLEKHA7, SPATA20, TECR, EHBP1, ETS2, MRPL37, SEC11C, ATG2A, DHRS3, RNASET2,
PLEKHB2, MARCHF5, CTR9, DLG2, SEPTIN11, KRT12, SNX19, RBM39, AP3D1, EIF4G2, BMS1, NPHP4, IFT27, PSMD9, RABEPK, TCTN1, RPS19BP1, CYSRT1, XPOT, ODAD3, ZNF844, DPP3, FUT8, PFKM, PROX2,
CYREN, ARHGAP32, ZNF443, TERF1, TJAP1, DNHD1, RALGPS2, RUMY2, BST1, FOXO3, PLA2G12A, TOP2A, PCP4L1, RPL24, TRAPPC11, CSDE1, ZNF257, ATP8B3, SLC25A27, CENPN, PTPN1, WNT1, EPHA7, NF2, ECE1,
MAPK14, TK1, SEL1L2, SPATC1L, ZFP36L1, DNAI7, TAF7, USP14, IL19, CREBBP, SMAD2, HEPH, LLGL1, MNAT1, LMTK2, TMEM161B, USF3, BUB3, PLCL1, DNM3, POLR1D, PCNT, DOCK7, SKA2, SESN1,
ARL17A, BLVRB, CYB5R5, ABCA7, PHC3, SLC35F2, SNW1, CCDC159, OR10A2, MBD5, GRPEL1, TRAPPC9, YJU2, CCDC80, CERS6, PLAGL1, SYDE2, ITFG2, PKM, MBD1, RBL2, HMGB1, MAU2, METTL22, ENKD1,
AKAP13, FAM111A, DENND2C, SEL1L, GAB3, ZNF587, CUTA, SGMS1, ACTN3, ABHD10, CDV3, TSHZ1, FIS1, ATP5PD, PPP6R1, RASA1, APLP1, KLRG1, NAA38, IFNAR2, PPP2R3B, MTMR14, CAPZA2, AFMID, PTPA,
ANP32A, PEX2, ZDHHC13, EGLN2, FUZ, NEDD1, MLLT1, FAM8A1, SPG7, SLC26A2, LRCH4, ZNF107, CALM1, TNRC18, RPS3A, GRB2, TGFBR2, CYB5D2, UBB, CCT6B, TFR2, HHEX, PIK3C2B, ZNF486, SGSM1,
ZNF100, STIL, MIEF2, CHP1, TRIM9, KANSL3, NECAB2, CASKIN2, FBXL20, DRC3, H2AC25, DNAJB5, IGFBP1, DOP1A, MZF1, SGO2, TPM4, APBA1, JMJD1C, DNAJC5, RNPC3, ZNF736, UTRN, MAP3K11, SLC39A5,
FMNL3, POGZ, STAT2, SRBD1, GFI1B, ADGRB2, TRIB1, SRSF4, NUBP2, PLD1, DDX19B, STIP1, PCNP, RAB5C, FBXO24, RASSF5, ATP2C1, SPATA17, HMGN4, THEMIS2, IER3, FRYL, AMPD3, CYP2R1, PCYT1A,
PFKFB4, CMTR2, ISCA1, RPRD1A, HMGA1, SSBP1, GNL3L, SF1, DHRS11, EIF4A2, PRDM11, ZNF625-ZNF20, HRAS, NDUFB4, MTMR4, RBPJ, PLAG1, MCU, AIMP2, CDK12, TMEM205, NR3C2, LTN1, SENP1, KANK3,
UBC, RETREG3, JPT2, PLK4, ZNF557, MSMB, BCAS3, MCM3, FAM114A2, POLR2M, SH3BP5, TMEM198, BMF, DEPP1, RBM34, GPN3, SDC2, EIF3G, MECP2, RO60, TDH, CD3E, MRPL28, CORO7, PREP,
TIMM17B, GPRIN2, IBA57, RNF167, VEZF1, ACSM1, MOV10L1, HEMGN, ENAM, NEK6, CACNA2D4, ZNF875, ZBTB45, TFG, NAA80, RSU1, PREPL, MAGI3, NRXN2, LRRC46, LRRC27, FBXO17, LMO4, OGT, UGT2B17,
GET3, SSX1, SLC9A9, ZNF431, UBE2S, ADRM1, CSNK1A1, RRAGC, APIP, RUVBL2, NRSN1, STAU2, ZSCAN20, RASAL1, CDH3, PAXBP1, ZNF654, MBTPS1, HDAC11, SERTAD4, SLC2A8, NDUFS8, ODAD4, PATL1, C2CD3,
SPTAN1, E4F1, ZNF200, REDIC1, PRC1, PGAP2, PNPLA7, SRRT, DAPP1, PDGFRB, CP, FILIP1, CLCN6, BAP1, HNRNPK, ZNF780B, PSMC3, COMMD9, PDP2, GATAD2A, THADA, HIGD1A, CBLB, RAN, TLE2,
SUMO1, SPTBN4, SLC4A5, TMEM245, CALR3, TRMT44, SIX2, RPUSD3, ANKRD11, STK35, ZNF417, QARS1, RFESD, BSDC1, CHMP2A, GARRE1, CASP10, ZNF790, HBD, BLOC1S3, ZNF367, MAST3, TCEAL8, TMEM120B, NSMAF,
ATPAF2, RPUSD1, ZFX, KLHL25, DPP9, WHR1, XRCC3, PNN, MRPL20, PMS2, AP1G1, NAT8, ME2, GLRA1, GSR, LMAN2L, CAPN8, FAAP100, RBM10, DCAF4, ATG4A, ZNF789, IFT70A, ZNF708, PMEL,
TCF4, ZNF563, PRH1, PNRC2, CTNNBL1, MPP1, PRKAR2B, PCID2, ZNF791, CDKN1B, C1QL4, RFX2, ZNF430, RRM1, CRK, PISD, RPL35A, MAP1LC3B2, OS9, NCALD, YTHDF3, KLHDC9, PTRH2, GALE, WBP4,
THRA, NUP153, SP4, ZNF491, HYAL3, ZDHHC5, MTOR, ZSCAN32, BAG6, NDUFA12, ADAMTS4, SCLT1, DUS2, QRICH1, SKIC2, SPTB, SH2B1, YPEL5, QPCTL, CCDC8, STAR, ELOVL5, TPCN1, FBXL2, TRAPPC1,
USP20, NUBP1, TLE4, BRD10, EIF4A1, TRAPPC14, PPP1R12B, LCP1, ZNF20, PIEZO2, CLASP1, IPO13, TMEM126B, PPP2R5A, NDUFA2, TRMT61B, ZMYND8, NFKB1, ZNF416, IRF9, MON1B, NUMB, ABI1, COPS4, KCNAB2,
TTC23, ACVR1, SH3TC1, PHF12, TSLIG3C, SPIRE2, PPP2R5B, MGAT1, RSBN1L, ARPC1A, ZNF630, DOHH, WNT9B, ACTR2, SLC6A14, BTF3, ZFHX2, S100PBP, C2orf92, ACYP1, RNF8, GPBP1, TATDN2, HAS3, MYOM2,
CYB5A, AIDA, PGK2, SOX9, SCAMP4, LAS1L, EARS2, GATA3, C12orf57, DMAC2L, UCP3, MRPL46, SLC67A1, MYLK, LTBP4, SLC16A1, TSPAN15, LSM3, POMP, IL9R, OSBP2, BMP6, UTP14A, ENPP4, TMEM14B,
GAB1, PPM1B, SLC30A5, KRTAP10-1, KLHL6, MDH1, BBX, MFSD8, ZCWPW2, KATNAL2, ITSN1, GIPC1, S100A16, TEP1, PRKDC, ZNF788P, AHI1, TEDC1, S1PR5, NR1I2, GYPA, YPEL2, DYNLRB1, MAST2, NUP58,
GIN1, NFE2L2, RAB40C, PIK3CG, SLC25A11, CYP4F3, NUSAP1, HERPUD1, C2CD5, TFEB, ELL, RBFOX2, MED15, SPRED2, INTS3, DLL4, TUBGCP6, HLA-DMA, PAK6, SLC25A23, FGD6, MYL11, CREBRF, NMD3, PET100,
GPNMB, PPP4R3B, ANOS1, ERH, HBP1, JTB, PTP4A2, ZBTB20, CXCL3, TAF1, ELK1, COL9A2, OTOG, ATP5F1B, PMVK, WDR74, EIF2AK3, BBOX1, FIRRM, CCNA2, ANKRD12, COX6B1, PRADC1, HOMER2, POLRMT,
MRC2, PHLDB1, MAPK8IP2, FAM133A, PHF1, KIAA0319, ZNHIT1, LCMT1, SH2B2, ZNF324B, IL5RA, LIN28B, HLTF, CEP152, TSHZ2, TULP3, KCNE4, FLYWCH1, TAOK1, PYGB, ACVR2A, VNN2, R3HCC1, PYCR3, UBN1,
DDX5, CHPF2, DYRK2, GSTCD, GDAP1, ADRA1D, CNOT3, ARMH1, PLIN3, DDX11, SMAD3, DPAGT1, SMG7, DCTD, CFAP97, TGM4, ACTR8, ARHGEF2, WDR47, DNAJB2, SLC22A11, RSRC1, ZNF66, CAPSL, SPAG9,
RAB7A, OXSM, HEXIM2, CCT6A, AQP7, AKAP8, PUS10, PGAM2, PUM2, TNP1, KMT5A, NF1, DCSTAMP, RNF4, GLIPR1L2, NUDT19, YWHAZ, EMG1, ZNF32, MARCOL, PDCD7, SLX4IP, OASL, DMPK, SNX11,
DOC2A, GBE1, VARS1, PTGR3, NEU1, TLDC2, GATAD2B, MDM2, NRBF2, GRIP2, DIAPH3, TM2D3, CCDC28A, BLOC1S5, ANO8, ZRANB3, PRKD2, SP2, CHCHD3, MCC, ZFR, PCGF5, MRPL27, GET4, MAP4K1,
HS3ST3A1, CCNI, USP8, MAP3K3, DRC9, ACTR3, C6orf52, MACROD2, CS, ZNF680, MAF, IER5L, AAAS, COPZ1, SUGP2, RSPH4A, NPHS1, ALKBH5, FSBP, VWA8, PIGO, TRAPPC6A, DTNA, IL4I1, TASOR,
MEA1, ADSL, ATG9A, MYH9, RUVBL1, SETD7, COPG2, TMEM50A, RBM14, RPLP0, FAHD2A, SHE, PLCG1, RNF166, GEMIN4, SH2D3C, ZBTB40, MEAK7, COPS2, CNGA1, NAA15, DHX38, VMA22, ZBED8L, SORT1,
ANKRD1, DDB1, ORMDL2, STK11IP, ARHGAP19, FOXO1, TMEM192, IFI6, SLC25A33, BAG1, CBX5, MTRES1, CNOT6L, SLC15A4, HIBCH, RGS9BP, CDK19, NDUFC1, ZNF14, TMBIM1, OPA1, YDJC, GNA11, EMC10, DALRD3,
ALG3, MAN1B1, SRP19, KIAA0586, ASPH, RSRP1, SZT2, LIN37, KMO, DLG4, MTFR1, SOX5, G3BP1, EFHB, EPB41L4A, ATP2B1, PTPN13, ERCC2, DNAJC9, PIK3CA, YWHAQ, SLC25A28, CASS4, GOPC, ALDOA,
CCT7, ASPM, CEP164, CLK4, BRK1, KREMEN1, ZNF394, MED29, TRBV20-1, RTRAF, PASK, CTNS, MZT2A, GSDME, ADAT3, ZNF670-ZNF695, ZNF320, MARCHF4, UFL1, SFI1, WFS1, THAP8, CCDC74B, RDH16, UPF2,
MBOAT2, MEX3C, ZNF43, RNF141, CDH15, SNRPA1, CD53, MAP2K3, PRKACA, NCAM1, C19orf81, NISCH, DSCR8, EFCAB3, GFM1, RHCE, ENO1, PPM1K, GAL3ST4, PAQR8, SGTB, CA12, U2SURP, BAG2, CRB3,
LNX2, GARIN5A, ZFAND6, GREP1, GALNT18, TEPSIN, CABIN1, FYN, SRGAP2C, PAF1, HNRNPAB, GZF1, PXMP2, ARSK, SFT2D3, PKNOX2, UPK1B, NUP50, EPS8L1, MDK, ATG4B, TBC1D22B, ZNF343, KDM7A, ARHGAP23,
KAT7, ANXA1, CLTCL1, GON4L, CDON, PTRH1, UBE2G1, ZNF211, SASS6, EHF, EFCAB11, ZNF709, RGL2, XIAP, ABCC5, TMCO6, BRICD5, ALG11, OTUB2, IGF1R, CLSTN3, TOR3A, HOXC13, STARD5, C14orf93,
ARHGAP1, CALM2, ZNF335, TFB1M, SNRPD3, TRAF2, HDIP1, VSIG10L, RPGRIP1, RIGI, BARHL1, ZNF780A, PPIA, TSC22D4, NUCKS1, COMMD3, DDIT3, EIF3D, NXPE3, PARVB, CAMTA1, IPO4, PPFIA3, LMAN2, SYS1,
FBXO5, HTR5A, ATF6, CUEDC2, PER2, SPG11, GPHRA, URB1, ACBD3, LSMEM1, NFIX, FHIT, TBC1D10A, EPM2AIP1, MICAL2, NEBL, FRMD5, SEMA4F, FAM161A, C1orf122, IFI27, ZCCHC4, AIG1, ASB1, ZNF25,
EIF1, HINFP, ARID1B, ODF2, RAB3A, SKIDA1, SH3TC2, RARA, SYT17, CD34, FPR1, PCF11, B9D2, CDK5RAP2, PKIB, DMD, KSR2, ASTN2, TNXB, PLXNC1, PDIA4, TTLL7, MLH1, SNX25, SPI1,
RWDD3, BHLHE40, COQ7, PTPN2, CHD8, ZNF540, MEF2B, SSPOP, TTC24, CHPT1, HOXA2, OGDH, MME, KCNA6, MYO1B, ZFP30, RFX1, HSPA1A, FARSA, CEP70, TPRG1L, PLOD3, ZNF440, PCLAF, PLAAT3,
ENOSF1, EPC1, TDP1, MAN1A1, AKT1S1, ZNF839, KCTD2, BRSK2, RIC8B, PARN, SLC43A1, ZNF678, SULT1A2, ETFBKMT, IQCN, MORC2, FBXO8, ENOX2, SEC14L1, HAUS7, PHB2, OPLAH, TMEM108, WDR62, HNRNPC,
P4HA2, DNAJC8, SAMD8, CHAMP1, NDUFAB1, HNRNPU, TRAK1, LRP6, SLC24A1, URI1, SP3, CDC40, SARNP, C3, ACP6, MZT1, FAM156A, SCRN3, ESPL1, OTUD4, C21orf58, CIRSR, SUOX, H2BC4, SMG1,
SOAT2, OTUD5, MSL3, MDC1, LSM10, NFYC, AIMP1, RNF19A, CRHR1, ZNF552, AVL9, AP5Z1, HYCC2, GATM, TENT5B, HBE1, BRD2, FAAP24, WBP1, ZBTB38, SEL1L3, MAP3K13, TSLIG1, PPARGC1A, VCF2,
IQGAP2, VPS4A, SEC14L4, HDAC6, KAT5, PRDM9, CLMP, MARCHF2, CECR2, RAP2C, TNIP1, MSH2, AZI2, ZNF77, FBF1, SCAI, SPC24, HEY1, TRAJ13, CRLF3, LETM2, ZNF622, RGS12, KIAA0513, SRGAP3,
RIN3, CREB3L4, FCRLB, TUBB2B, MATCAP1, ITGB5, TIAM2, CDC23, ERMAP, LARP1, CHTF18, MRPL18, APOM, DCAF7, ENTPD7, DNAAF11, PITX1, SELENOO, CNOT9, PSMG4, PDZD8, ADAD2, TFRC, C19orf73, TARBP1,
SLC38A9, LPCAT2, KCTD7, MED30, EML2, SMPD1, CLN8, CHAC2, TRMT1, ADGRF2P, BAZ1A, SPTSSA, MPHOSPH9, PHF14, LRRC41, ZNF644, SSMEM1, HS3ST3B1, RTL6, TSEN54, H2AC6, RAD52, RNF13, FKBP8, SLC35E4,
ENOPH1, ARHGAP33, IFT74, RRBP1, WDR55, FZD4, EFNA3, RMI2, RPGRIP1L, WDR36, FKBP14, MEIS2, SLC30A7, NUP93, TNK2, SYNCRIP, MXD4, PARP2, H2AC11, MGAT5, IL15RA, NAP1L3, GCHFR, GALM, DUSP13B,
METTL18, SFMBT2, CNN3, PF4, RRP12, HOXB9, POLE, STX2, PHACTR4, DUSP21, PIP4P1, MCM4, ELL2, ZBTB3, CDCA2, ASB3, CLN5, CYP4F8, TSN, AMER1, DNAL4, MAPK1, TRMT10B, SYVN1, ATP6V0D1,
ACLY, NADK2, ZNF274, TRAFD1, C1QTNF6, OTULINL, ZMYM2, APOLD1, PNPLA4, ATP6V0A1, FAM120AOS, RNF144B, NEB, BACH2, SART3, LANCL2, SAMSN1, RTN4RL1, DACH2, CANT1, YJU2B, TSACC, ZNF136, SEPTIN7, NGDN,
LTBP3, COPE, NMT1, ZNF253, CARD14, PEX1, ENTPD4, NMRK1, AKAP5, MTFR2, ZNF837, NUDT9, MCM9, INTS6L, TMC6, GAMT, ZBTB8B, GFPT1, CDK5RAP3, FTO, SORBS1, ZNF436, SHF, BLOC1S2, SLC25A19,
BCS1L, NDUFAF5, PJA2, EVI5L, RBM15, MATR3, HOXA6, CLASP2, MIA, WDR6, ZNF785, PLEKHH2, ATG16L1, PGD, PGP, KDM4A, SRGAP1, ANKHD1-EIF4EBP3, FERMT3, OFCC1, RBM48, MAPK8IP3, NR2F6, NCK2, CFAP206,
RIOX1, NR2C2, AMD1, ARHGAP21, LCORL, RNF207, MOB4, SLC48A1, ULBP1, ATP6AP2, RPP38, SLC35B1, TLE1, PRR4, SIX1, PPP1R3D, FGF5, USP22, SUV39H1, TUBB2A, ATP6V0E2, SRSF11, KRTCAP3, LRRC28, ZNF439,
PAX9, INCENP, EXOSC8, POLR2L, SPPL2A, TET2, FOXL1, IL1RN, KRT14, RELN, TMEM60, TBC1D10B, FBXO31, ATPAF1, NBPF12, ELMO2, RPRD1B, BBS2, GALNTL5, ZNF490, SLC25A45, CATSPERG, LYZL4, PSMD10, LBX2,
POLD2, SERTAD2, OSBP, MBNL2, H2BC26, SRSF10, RAB11A, TBC1D20, PALM2AKAP2, TBC1D19, SMIM20, SS18L2, NPL, TTBK2, FICD, MYO18A, RP2, CEACAM21, SCMH1, ILKAP, SHC4, TOMM40L, ZBTB18, TPH2, COQ9,
ST7L, RHNO1, TYW1, MAP3K4, TXLNA, ZNF433, OTUD3, ERVW-1, BEX3, SH2D3A, TULP2, NFYA, CYB5D1, USP48, SIN3A, USP40, MTTP, CREB3L3, PIPOX, LNPK, MRPL2, HIF3A, SPPL3, TESMIN, HMG20A,
NCAPG2, GRAMD2B, ZNF878, NUDT3, PRMT2IP, MBNL1, MIA-RAB4B, ZNF195, ACAA1, SOCS5, EIF4EBP3, ARHGEF9, MICAL3, ITK, TSPAN31, ZNF703, PYGO2, PRRT2, MYC, SFR1, TMEM59, SGK1, TEN1, RHOV, KIF13B,
CPSF3, F11R, PBX1, DHX36, TLK2, TUBA4A, GLB1, TRADD, HLA-DPB1, WHAMM, EIF4E, RBX1, USP49, PRPF40A, WASHC3, CDK11B, IQCF2, SPTBN2, AGO4, CDK6, TSPAN4, SERINC1, RABGAP1L, CYB5B, GNAZ,
FKBP2, NFE2L1, FPR3, USP15, TIMM9, MTCP1, TANGO2, TBC1D8, CTNND1, NAP1L2, HELB, DGUOK, RERE, LRRC63, SLC12A6, RNF20, PANK2, SLC25A46, RSPH14, NBR1, SPIDR, SHKBP1, CCZ1, L3HYPDH, SLC22A14,
C9orf85, CCDC28A-AS1, MYH14, NACA, ZNF91, EIF2B4, ELAVL1, BBS10, APC, ULBP2, ARRDC4, CROT, LYSMD1, SPINK4, HNRNPA0, PHKG1, UQCC4, TULP4, CYP3A5, NR1D1, BCL9L, XRCC4, COPS7A, RHAG, TRMT10A,
MEI1, FRMD4B, HSPA5, MAP3K21, TXNDC11, TIMM44, BAIAP2, KIF25, TMEM218, HOXA3, BTD, SPRYD3, UNC13D, PLAU, ZNF143, ZRANB2, APOO, UBAC1, MGRN1, HACL1, LRRFIP1, NOS3, S100P, UBQLN2, OIP5,
SWSAP1, F2, BCLAF1, RPS18, ZNF503, VNN3P, TYW1B, RNF212B, MFGE8, PABPN1, SLC5A10, RCOR1, AP3B2, MMACHC, WDR7, HTT, CAPRIN2, TCTA, FMN1, HGH1, PDIA6, CIC, KHDC4, AASDHPPT, SLC5A5,
CIMIP5, USP37, TMEM230, PPP1CC, PSMC4, DUSP7, NUP98, HIBADH, CNNM2, GFAP, HOXA9, ZBTB7A, AGRN, MTFR1L, ZMYM5, ZNF90, NRL, ALDH1L1, PRDM1, DNAJC14, RBM4, POU4F1, MRPS12, DNAI3, MC3R,
CTDSPL, VIPR2, TCEANC2, GNAO1, TMEM214, ZNF493, HOXB2, JUND, RANGRF, INTS14, BRIP1, ACTB, PACSIN2, PSKH2, ZNF587B, SLC39A9, SRP9, CLSPN, ANK3, HK1, UBE3D, TMEM168, P4HB, EMC9, ZNF69,
GTPBP1, MSANTD4, EIF5, ATF7-NPFF, BRPF3, COLQ, ATXN10, ZNF408, INSIG2, MRTFA, TAS2R14, G2E3, INTU, MROH8, TXNRD2, CNOT6, CCND3, NEMP1, ID1, EIF2B5, TRIB2, CFLAR, WIPF2, UBR2, NKX3-2,
SALL1, ASF1B, TNFRSF19, CDC42EP1, OXSR1, TIMP1, CHMP4B, TNFRSF10C, TRAJ35, SFXN5, ADGRV1, EP400P1, BOD1, SAP30L, CLK2, KRT9, FKBP5, RPS6KA2, GPD2, LEPROTL1, UFD1, ZSWIM9, KRIT1, SSBP2, DCAF15,
SERPINE3, DAZAP2, SLC2A1, FLNC, HOXB3, FBH1, AKR1C2, WDR81, ZNF682, USP36, HDHD2, PLEKHA8, DROSHA, SNAP23, GATA2, RBMX, BMI1, SHARPIN, AKAP8L, TMUB2, WDR5B, ZNF730, DST, LRP10, ZSWIM4,
OCIAD1, TMEM9, TESK2, PPP1R1B, TMEM232, SELENBP1, SPOCK2, PLS1, ADGRF3, BAZ1B, DNAJB1, MAP7D3, WDR45, MED27, CHI3L2, CEP112, NAGLU, DEFB132, RITA1, RENBP, PPIP5K2, RAI14, CAPS2, SLC44A4, MIER1,
SETD3, RAB40B, CD63, TRAF7, NUDT2, SFTA2, MIPOL1, ERAP1, PPIG, MAN1C1, SLC71A3P, ZNF669, PKDCC, API5, COX10, GRAP2, MAPK10, HDGFL2, ZMYM3, UCHL5, HPGD, TMA7, IL6ST, NXN, PGAP4,
SNX32, BAZ2B, CCDC163, PLEKHM1, BAD, MEIS1, HPS6, P2RX6, LRATD1, PEAK1, KDM4B, DRC10, VPS35, CPED1, LRMDA, TMEM106C, ERC2, FOXK2, HEXA, FURIN, LRRC74B, GPSM3, PDHB, PRICKLE4, CEP295,
USP6NL, SLC33A1, RARRES2, KDM2A, GLYR1, ZNF737, ELSPBP1, UBXN8, VPS8, PROSER3, KMT5C, IFI35, TXNL1, COX15, CTTNBP2, KAT2A, TMEM160, TSEN15, ID2, ARID4A, ING1, SMURF2, RPS11, PADI2, CAVIN2,
UQCR11, NRBP1, FANCC, TACC2, DNAAF8, PPP5C, RNF34, MBIP, TGIF1, SLC30A10, TMED1, HEXB, HSF1, C2CD4B, CYGB, ITGB1BP1, NDUFS2, TRIM45, ARID4B, RCAN3, ZNF101, CAMKK1, ASIC4, NUP42, DGKZ,
NCAPG, PXMP4, ARFGAP2, ATP6AP1, NELFE, RNASEH1, KBTBD2, DENR, ADISSP, FKBP3, JPH4, XPO1, MARCHF3, RFXANK, DCTN4, EEA1, ACKR2, CHST2, TMEM267, SYNGR2, LHFPL5, HES4, SAXO6, PLCXD1, DNAJC27,
AFG2B, SPATA2, PCNX4, TMEM127, CASTOR3P, ISG15, RHBDD1, RFWD3, SLC12A3, TBC1D17, SLF2, MED8, SLC52A3, MTHFD1, MYO1D, ZCCHC7, LSM4, SH2D6, ZNF805, GFRA3, SALL4, TRA2B, MYO9B, ACTL6A, ZSCAN18,
HEY2, MRPL10, CDKN3, TBC1D12, HNRNPA3, MAP3K14, TRIM67, KCNH8, ANKZF1, DNAJA3, TRUB1, GREB1L, ST3GAL5, MED31, BAHCC1, PLK1, LMBR1L, SELENOW, FAM174C, LAMTOR4, RPS6KA5, ZNF775, DNAJC30, PBX3, ORMDL1,
UBE4B, ITPR1, IGF2BP3, DUSP10, HPN, TRIM32, PAK1IP1, MAGI1, FBXL8, CLCF1, TRMT6, HACL2, BTBD10, ARHGAP18, IFT46, ZNF555, TCIRG1, MTHFD2, CLTC, GMPR, ZCCHC2, OTOP2, CLCN3, AMPD2, SNTB2,
CFAP221, RAB3GAP2, SRPK2, SERPINB6, PLCG2, ASF1A, NONO, CRISP1, EFCAB10, MAGEC1, ATP2B4, EIF6, GPR35, GYS1, C9orf78, CAMK2A, PCGF3, BAMBI, ARHGEF1, HSF2, GSTZ1, CFAP20, CCBE1, RGSL1, WDR64,
LINS1, C9orf72, NRG2, GSK3A, TMEM53, ANP32E, CARD8, TMEM100, DESI1, FLVCR1, NDRG2, XAB2, INHBE, MADD, PRKAB1, ROGDI, TREML4, TCERG1, AFF1, CNDP2, SPTBN1, GBF1, RAD9B, GALNT2, RHOG,
ABCB8, SMAD5, IRF7, COG3, PLXDC1, PPP1R12A, PKHD1L1, ABHD8, CNIH1, ZNF625, NOVA1, RBM22, TMEM94, IFT172, ASAH1, ZNF799, HMGCS1, UXT, INSYN1, AOC1, EED, ZZEF1, STT3A, TBC1D13, CERCAM,
MYBPC1, CBX8, CALCOCO1, ETV2, TMPPE, POMT2, RELCH, RBFA, CHMP2B, UBE2C, RNF14, PRSS16, ZNHIT6, CCNK, GIT1, ACAD10, PDLIM5, C1D, TMPRSS4, DERL1, MTMR12, ABCB9, EIF2B3, TCP1, SEMA6A,
PODXL2, GPR19, FER1L5, BBS12, CDC20B, SCNM1, VEZT, CARS2, ANKRD62, ABCA1, GSTO1, NAPEPLD, IGSF9, ARHGEF28, HMG20B, LAMB4, RAB37, GRHL3, BKGD, ZNF138, NSD3, UGT2B4, APTX, ADGRB3, PHF7,
PDE4C, CGGBP1, FOCAD, SPRYD7, TMEM138, DCTN6, APOOL, UNC45A, GHR, GLG1, LMTK3, KCNAB1, DPH7, ITGAM, SARS2, ZNF724, PLS3, ZBED5, PCBP2, ZNF284, PRKCSH, PKP4, TRIM15, EPS8, DHRSX,
NRG4, DDI2, HJV, RPN2, TMBIM6, CNTRL, GAB2, SNRNP25, AP2A1, AP2B1, VILL, ZNF93, FIP1L1, XKR9, POLG, CA1, HNRNPL, GLB1L2, SPAG5, KIF21A, C10orf143, SLC27A1, GON7, CEPT1, COQ8B,
RGR, SUPT5H, ZFYVE21, GLRA3, STIM1, VDAC2, RAD51D, GBA1, ZNF714, RAB11B, MROH1, BSN, EMC3, RDH13, TRIQK, ZFP90, TAF12, C19orf48P, SLC17A2, ABCC3, MPDU1, GGCT, ACTR1A, IMP4, HSPA2,
CHCHD7, TXN2, CIMAP3, HSPA14, GATA6, GGNBP2, PTCH1, IGLV2-8, PEAR1, PDCL, PI4K2A, NOL8, PDPK1, PDXP, WTAP, MBD6, PPP1R15A, CISH, CCDC124, PIN1, HUS1, VPS52, SETD5, CFAP299, MALSU1,
AK2, TLX1, INTS13, GOSR2, GPR137, CTPS1, PSMB10, RORC, CENPP, MIIP, SH2D2A, ESRP2, SNUPN, CDK18, AMOTL1, NFATC2IP, UBA1, THAP9, TTLL11, C17orf75, SSR4, AIFM1, TBL1X, CDNF, WAC,
ESCO1, WASF3, ST7, RPL18A, MRPS26, KIDINS220, EXOC4, YEATS2, SSBP3, MFAP3L, CDCA3, COG5, ETV4, GNA12, DHX35, PNISR, SEC62, MBOAT4, ELP2, KCTD9, CCDC18, ARHGEF25, INTS4, SECISBP2L, TBCE,
TMEM233, TRIB3, ANAPC13, HNRNPDL, GART, RNF181, TMX4, MOV10, ZNF738, ZNF254, VMP1, H2AZ2, GLS, SINHCAF, ISOC2, RBM25, SLC17A7, JUNB, ZDHHC9, GP6, ORC6, C11orf21, MARF1, MAST4, AMOT,
WBP11, EOGT, STRA6, SLC25A25, SVOP, IRF8, RAD51AP2, WDR26, UROS, TBP, FAM227B, PPIL4, EXTL2, HP1BP3, LMF2, FAH, ENSA, C2CD2L, CFAP61, SP5, SMOX, IVD, SPATS2, HOXC9, CHD2,
SLC39A14, RNF10, ZNF17, TRNP1, ATF5, TGIF2-RAB5IF, PRPF40B, OXLD1, DENND4A, ZNF695, PMS1, TM2D2, MRPL44, TSPYL2, ZNF726, ICE1, WDCP, SCUBE1, CFAP36, SCAMP2, FASN, DLGAP5, JUP, WASF2, PCNX3,
STRN, CCNB2, MCTS1, RPL36AL, TAF1B, POLR3K, CFAP45, UBFD1, SHQ1, UBR4, CRY2, EIF3K, CCNL2, SERP1, ERICH1, WBP1L, HSP90AB1, CLPB, PROC, COX8A, ATG3, SELPLG, PRDM10, CIT, HOOK1,
ANAPC15, RAB3D, DYRK1A, SERPINB8, SELENOI, CHCHD2, FBLN2, PRPF38A, DMWD, BRCA1, TUFM, HOXA13, C4orf36, ETV5, NDC1, HPCAL4, GPR158, WDPCP, TMEM167B, KLC4, ABCC1, IP6K2, PPP1R7, TMCC2, FEZ1,
VPS53, PCBD1, KANSL2, SNX8, ADGRG3, EIF1AY, WDFY3, ATP5IF1, SEH1L, CEP131, GTF2A2, DNAJC4, SLC45A4, QTGAL, MAP1LC3B, ACKR1, SAMM50, CAPN7, CDKL3, DNMT3B, BICRA, IKZF4, TRIP10, GTF2I, ALG9,
MYG1, ZFP91, LGALS3, DMXL2, CAP1, RHOA, BORCS8, SULT1A1, MFSD12, OSBPL3, PTK2B, ELAC2, UEVLD, GSDMD, TMC4, R3HDM1, DSCR4, PRDM7, SFXN3, MOSPD3, VAMP1, PLA2R1, CANX, TXNRD1, SCYL2,
SEC22A, PTH1R, HSPA1B, DCUN1D4, SLC7A5, CNTROB, OTX1, ADTRP, NEURL2, CCDC191, TAF1D, SLC6A6, CARD10, MFN2, RNF6, FAM111B, MAPKAPK3, SERAC1, BROX, ERV3-1, CUTC, PEF1, HMGN5, MSH5, ITGB7,
FASTKD1, RAB5B, FAM133B, IER5, M6PR, RBPMS, POU2F1, TSGA10, NDUFAF8, TAB1, DNAJB4, HES1, PCYOX1L, NAIF1, TLCD3B, AVPI1, SGIP1, RALGPS1, LIPH, ASAH2B, PNPLA8, PPP2CA, CLK1, SAMTOR, ACSS2,
ZNF721, HDGF, OXNAD1, SCRT1, POLG2, CDK9, MGAT4A, USP5, PRAME, PATZ1, NCK1, ACOT8, SIRT4, DTWD1, PIK3AP1, TFE3, CD36, WDR89, CDC45, ZNF510, MAK16, CELF3, ULK3, CCDC86, MTERF2,
UAP1, MPHOSPH8, KDM6A, VEPH1, IRS2, SUGP1, PPIE, STXBP3, CAPZA1, KIFC3, FDPS, CALM3, TXNL4B, MGST1, TSPAN32, TFDP2, OSGIN1, OXR1, STPG1, TMEM167A, EMX2, PSMD8, MUS81, TVP23B, EDDM13,
MSTO1, RAB8A, MAF1, SLC35D2, EOLA1, XPO7, TMEM170A, DYSF, DDX54, PRPF8, NEK7, TRIOBP, PAGE5, IK, SLC2A2, ERCC5, ART4, KBTBD3, PDE6G, EPM2A, SLC20A1, PPFIBP2, CFB, SPAG7, FBXO38,
CETN3, DRAM2, JAG2, CYP51A1, ACOX1, GALK2, ORC2, TNIK, SAMD4B, YIPF3, RCN1, H2AC12, ANKRD36, ATP5F1E, C4BPB, ANKS3, WNK1, APEH, CADM2, MYO15B, TMEM255B, TUBB4B, NXT1, AFF4, ZNF558,
S1PR1, TBX18, ZNF273, SIN3B, RIIAD1, PTBP1, AGO1, ECPAS, TBC1D31, ZNF442, MAP3K7, DMXL1, UBAP2L, GNB4, ARHGEF3, POLR1C, TFAP4, RNF5, FBXL19, GALNT8, IFITM3, RND1, PPT2, YIF1A, LIX1L,
TMX2, LSM5, CNOT10, SELENOK, EVL, HBEGF, AGPAT1, KIF1B, CEBPG, PCCA, PIM2, TPM1, GLI3, GAL3ST1, AIRIM, CREB1, CD320, BLOC1S5-TXNDC5, NSF, PEX12, ZSCAN31, ACTN1, PDZD7, CAND1, RBM47,
MEF2D, ERI3, MYO18B, SCML1, MOGAT3, ESR2, NAA30, PKNOX1, ZNF44, MBLAC2, FAM117A, MED25, DCAF11, ARF4, CELF1, TARS2, STARD4, RSPO4, ZNF174, ATP13A4, GALNT7, TCF7L2, NLK, IP6K1, HNRNPA1,
MCM7, MYH10, PSKH1, ZNF718, PSMB1, TLE6, SLC25A44, RABEP2, PWWP2A, GYPE, PTK2, HSPBP1, GTF3C1, CDK5R2, TIPARP, WAPL, GPR137C, RBSN, ATG5, DIXDC1, ZNF85, GTPBP3, VWA7, AKR1C3, TBCK,
RFX3, PLSCR2, DCTN3, ARHGEF10, SAMD9L, LRRC17, MAP3K12, BPGM, LIMD1, GPCPD1, SEMA5B, SUCLA2, ALDH1A2, POLR3A, EXPH5, MYO1H, GCSAML, C12orf60, MRPS18A, SP1, MEF2C, MYLIP, TSEN2, OLFM1, RAD54L,
PEG3, HERC3, NBAS, SLC25A42, DHCR7, EXOSC6, ZNF700, RPS19, RPS7, NEMP2, ZNF655, PPFIBP1, RNF139, NIPAL3, ABR, NFATC4, RRP7A, QPRT, DHRS7B, LRIF1, OSBPL8, HSD17B12, SMOC1, TMOD3, ACO2,
PQBP1, ZC2HC1C, SMARCA2, PCIF1, LPXN, EGFLAM, TREX2, SLC39A1, BUB1B, HYCC1, CSRP2, NDUFB3, SNAPC5, GPSM2, EFNA1, OPTN, UBR3, APOD, ANAPC5, EHD4, ELP3, MYLK3, MCM8, TSPAN33, DNM2,
WNT3, ATP6V0E1, GOT1, GLS2, COX14, CHD6, C19orf44, UVRAG, ARHGEF37, SFPQ, TSPAN3, LIG1, H4C1, AQP2, CCDC88A, CD300LB, PGK1, USP27X, VIPR1, EP400, UCP2, CLUL1, ZHX3, PAQR9, PA2G4,
SRRM3, DTX4, HIRA, CDS1, ALKBH7, CYP39A1, MAFA, VPS29, COPS7B, CENPM, EVA1C, AP4M1, ZNF627, ACTR3C, STRIP1, STK11, EFNB2, STAT3, GID4, PCED1B, CRNKL1, SLMAP, RBBP6, PER1, PPP2R5E,
WWP2, CHAF1A, NEMF, DNAJC19, DSN1, ABHD17B, TMEM247, KLHDC3, SNX13, PRKD1, ZNF263, ENPP3, RTN4, VCP, RTTN, S100A11, KCNH2, LPCAT4, RMDN3, NEK5, PHOSPHO2, EPC2, PLBD2, ARPC5L, C2orf15,
UBTD1, CFDP1, NAXD, BCL2L1, HAVCR2, NPIPB8, YIF1B, GDF15, ATP7B, ZFP91-CNTF, TTC21A, YBX1, IL10RA, CHD1, KLHL27, RASGRP3, ZNF675, SYS1-DBNDD2, NUF2, TAPBPL, PPP6R3, NNMT, METTL4, UGP2, KCTD21,
PC, LNX1, ARAF, NDUFB11, COX5A, PHTF2, TNRC6B, TNFSF13B, HGD, TGFBR3, MKKS, CHLSN, AHCYL2, ZNF219, SUN1, EIF3B, CYB561A3, ATF7, ARVCF, SLC39A3, GOLIM4, CCRL2, RAB4B, NT5DC3, NCKAP1L,
GCGR, PER3, PCDH10, TMEM263, EPS8L2, GOLPH3L, MPRIP, MINK1, TRAJ23, HSD11B1L, SNAPC1, NRDE2, SDHD, ZNF823, ARMC8, GYPB, TGIF2, PDE6D, ZNF613, ZNF117, TMEM209, TRIM4, SDE2, RIMOC1, RGMB,
PPP2R1A, YWHAH, GOLGB1, FAM222B, SLC4A7, POC1B, TAMM41, AP1M1, PIWIL2, HYKK, TXNDC16, ZIM2, MXD1, F10, DDX39A, COL4A6, RPL23, FBXW7, APPL1, CSMD1, SLC25A14, TRMT13, GCNT2, KAT2B, VANGL1,
ACSS3, PSMC3IP, UGGT1, LEAP2, CUL3, DERL2, MEGF9, ANKRD27, C22orf39, TRIM34, PFN4, GPR108, PLPPR4, SSR3, MIS12, ARID1A, SBDS, EFHC1, RBM23, HNRNPR, ULBP3, SDSL, MSMO1, PXN, CIRBP,
NNT, NCOA2, ZNF773, CAP2, BCR, GGPS1, PIP5K1C, TNFRSF9, LGR5, LYPLA2, CCDC91, LMO2, TTC16, ATXN7L3B, ZNF674, FHOD1, JOSD1, PIH1D1, DNAAF3, CCNG1, NCOR2, ADNP2, MINAR1, USH1G, TOM1L2,
FANCM, PRR11, NSMCE1, DLC1, BEST1, HAPSTR1, POLK, WDR44, SEC24C, CCDC137, NDST2, FLYWCH2, TCF3, PWWP3A, AGTPBP1, TBPL1, PHF5A, MAML1, ERBB2, HMBS, AASDH, ABI2, DAPK3, C19orf25, TNS1,
ZFYVE27, TMEM217, CTSA, KHDRBS2, ZNF626, DLL3, SPSB3, DDX49, CRYM, PI16, SLC71A1, EPHB3, PIGM, ALDH3A2, RNF17, EIF2B2, MPV17, CDYL, KANK1, AAMP, ZC3H6, MAD2L1BP, MDN1, CLPX, SEMA4C,
KLHL41, DPYS, SLC9A4, SUN2, MRPL41, SETDB1, ACTR1B, STAMBP, FAM227A, CCDC74A, RMI1, SIX4, EEF1A1, JCAD, RHOB, METTL5, EEF1AKMT1, LRR1, MED19, SRP54, DAB2IP, ZNF281, XPR1, ZNF670, ST6GALNAC2,
G3BP2, HDAC4, ART3, ZBTB7B, RXRA, EML3, CCT3, CHID1, RWDD4, FER, TAF8, IL11RA, MAN2A2, GDI2, EDA, GPSM1, TRIM35, SLC12A8, GLCCI1, ZNF142, FAM76B, FAM228B, PRMT1, PLK3, LAPTM4B,
SLC7A11, LCA5L, ZNF681, ALOXE3, DYNC2I1, SLC7A8, INPP5B, CDC25A, GARNL3, SLC39A6, SRXN1, NUP62, ZNF781, C5orf22, OSER1, TMEM161A, DCAF16, MEIOB, ARL4A, THPO, AOPEP, UBR7, IWS1, LYRM9, GUCD1,
GJB1, NUDC, RILPL1, GRIK5, PTEN, NUFIP2, PPA1, RPS12, F7, TTC17, AARS1, ZNF92, CHMP1B, EIF4ENIF1, SYTL1, YARS1, ZNF519, SHB, PTP4A1, C4orf33, ENC1, TXNL4A, EPAS1, TTI2, MYCBPAP,
DXO, RASAL2, FRMD6, PTMA, MPZL1, TRAJ34, BRD3, TOP2B, GPHRB, ZFYVE26, GTPBP2, TTLL5, LCOR, SNX12, JPT1, ITGA11, ZSWIM1, PAFAH1B2, SERGEF, UPRT, MTHFR, TPRN, MED7, SFSWAP, POU6F2,
RBBP9, RABGGTA, ADAM29, KEAP1, BTG1, ZNF749, TTC32, NLRP6, PLD3, KCNC3, SEC61A1, CENPA, PLEKHH1, ROPN1L, CREM, GNAS, ST3GAL6, DLEU1, PRKAG2, SPRY1, CEP57, GTPBP6, ETFRF1, SLC35A1, OSBPL2,
C19orf38, SEC31A, TATDN3, EHMT2, MRFAP1L1, SMAD4, ZNF446, PNKD, HMGB2, RPSA, SCNN1A, ZBTB25, FCHO1, JARID2, TTC39A, DRC12, MACO1, TTLL4, CTTNBP2NL, TMEM45A, CALR, TUBG1, BEND6, ZNF429, PDZD2,
SMIM14, EXD1, STXBP5L, SACK1A, ARL6IP6, ZNF556, OAZ2, PPP1R21, RHOBTB3, ZNRF2, HNRNPLL, LYPLAL1, TJP2, MGAT2, SSBP4, ZNF418, CEP44, RPS6KB2, FGFR1OP2, RBL1, PSMA3, PPP3CA, LENG1, PEX13, ANKRD16,
CLIC1, INTS12, CCDC3, ACSL6, TNFRSF10B, STARD7, DCAKD, SAMD11, H1-3, MTRFR, CXCL10, CLGN, RAB36, QKI, MAN2A1, GLCE, ZNF776, CCDC28B, FLAD1, FAM76A, ITGA5, CREB3L2, MORC3, KCNB1, ERCC1,
HSD17B7, GAD1, ZBTB7C, TP53BP1, IPO11, CHST15, MVK, GIPR, FAM78A, LGR4, VIM, MIGA2, TOP1MT, FOXN3, HIVEP3, SP140L, PITX2, STAB2, EPB41, CGRRF1, ONECUT2, FSD1, ACAT1, FGFRL1, PPP1R3B,
DNAJC1, SHOC2, TRAJ14, TMEM63B, AP3M2, ABHD5, CCZ1B, AKNA, SMC3, STARD9, ZNF441, RGS5, ZNF687, ANKRD13A, WSB1, INIP
